Organism: Homo sapiens
Source: Rat Genome Database disease ontology annotations
Evidence codes: ISO sequence orthology

Genes annotated directly (1):
- CSF1 (colony stimulating factor 1): ISO PMID:12379742

Disease: Edentulous Mouth
Total lack of teeth through disease or extraction.
Identifier: DOID:9007083
Synonyms: edentulous mouths; toothless mouth
Parent terms: is a tooth disease; is a mouth disease
